Kinase: FGFR2 (fibroblast growth factor receptor 2)
Species: Homo sapiens
Database: KEA3, ARCHS4.coexp library
Content: genes co-expressed with the kinase across public RNA-seq samples

Co-expressed genes (300):
AASS, ABAT, ABCA2, ABCA8, ABI2, ACVR2B, ADAM20, ADCY2, ADCYAP1R1, ADGRA3, ADGRL1, ADGRL2, ADGRL3, ADGRV1, AFDN, AGAP1, AHCYL1, AIF1L, AK3, ALDH6A1, ALDH7A1, ANOS1, APLP1, AQP4, ARHGAP21,
ARHGAP32, ARHGAP5, ARHGEF4, ARNT2, ATP1A2, ATP1B2, AUTS2, B3GAT1, BMP7, BOC, BRSK1, C13orf42, CA11, CACHD1, CACNG7, CADM2, CADM4, CARNS1, CASK, CBLN1, CD24, CDH2, CDK18, CDO1, CECR2,
CGN, CGNL1, CKB, CLDN6, CLDND1, CNDP1, CNMD, CNP, CNTFR, CNTNAP4, COBL, COL26A1, COL4A5, COL4A6, CTNND1, CTNND2, CYP2S1, DAAM2, DAB2IP, DBNDD2, DDR1, DLG3, DNMT3B, DOCK1, DTNA,
DTX4, DYNC1LI2, EFHD1, EFNB2, EFS, ENHO, EPB41L5, EPHA1, EPHA7, ERMN, ETFDH, ETNPPL, FA2H, FAIM2, FAM131B, FAT3, FBLL1, FBN3, FEZ1, FGF1, FGFR1, FGFR3, FIGN, FMNL2, FRAS1,
FREM2, FZD7, GABBR1, GDPD3, GJA1, GLDC, GLI3, GLUL, GNAO1, GPC4, GPM6B, GPR37, GPRC5B, GRM3, GTF2IP4, GULP1, HAPLN2, HEPH, HIPK2, HMGB3P24, HSD17B4, HSPA2, HTR2C, ID4, IGF2BP1,
IGF2BP3, IGSF11, INPP5F, ITM2C, JRK, KCNA2, KCNH7, KCNJ10, KCNJ9, KIF1A, KIF1B, KIF5A, KNDC1, LANCL1, LARGE1, LGI3, LGR4, LIFR, LIN28A, LRATD2, LRIG1, LRP2, LRP4, LRP6, LRRC4,
LRRK1, LRRN1, LYPD6B, MAG, MAGI1, MAP6D1, MAP7, MAPK4, MAPK8IP1, MARCKSL1, MAS1LP1, MBP, MEGF10, MEST, MID1, MMP28, MOB3B, MOBP, MOG, MPDZ, MTA3, MTURN, MYH10, MYRF, NDRG2,
NECAB2, NEO1, NFASC, NLGN2, NLGN4X, NTRK2, NYNRIN, OLFM2, OLFM3, OOSP1P2, OPALIN, PAIP2B, PAQR6, PCDH11X, PCDH9, PDHB, PHC1, PHGDH, PHLPP1, PIK3C2A, PKP4, PLCH1, PLEKHA5, PLEKHB1, PLEKHG4B,
PLEKHH1, PLP1, PLPP3, PLXNB1, PODXL, POU2F1, PRDM14, PREX2, PRR18, PRTG, PSD3, PTGDS, PTH1R, PTK2, PTPN13, PTPRD, PTPRF, QDPR, QKI, RAB11FIP4, RANBP3L, RAPGEF5, RCOR2, RIMS4, SALL1,
SALL2, SALL3, SALL4, SASH1, SDK2, SECISBP2L, SEMA6A, SEPHS1, SEPTIN4, SEPTIN8, SETD5, SF3B3, SFRP1, SHROOM3, SLAIN1, SLC16A1, SLC16A2, SLC16A9, SLC1A2, SLC1A3, SLC25A18, SLC39A12, SLC4A4, SLC7A3, SLCO1A2,
SLCO1C1, SMO, SORT1, SOX2, SOX21, SOX9, SPARCL1, SPOCK3, SRCIN1, STOX2, SYT11, TAFA5, TAMM41, TAS2R41, TCF7L1, TEAD2, TENT5B, TJP1, TLE1, TMEM144, TMEM150C, TMEM235, TMEM98, TMSB4XP4, TPBG,
TPPP, TRIL, TRIM2, TRIM71, TRPM3, TSPAN6, TTLL7, TTYH1, TUBB4A, TYRO3, USP9X, VANGL2, VRTN, WASF3, WDFY3, WLS, ZFP42, ZIC2, ZIC5, ZNF462, ZNF532, ZNF608, ZNF644, ZNRF3, ZSCAN10
